Organism: Homo sapiens
Source: miEAA, miRTarBase mature

microRNAs (1):
hsa-miR-93-5p

microRNA set: PGP
